cholate 7-alpha-dehydrogenase activity (GO:0008709)
Mus musculus, miEAA, GO Annotations indirect mature

microRNAs (1):
- mmu-miR-17-5p
